# ORPHENADRINE CITRATE

Organism: Homo sapiens
Source: DGIdb

Targets (21):
- EHMT2 (euchromatic histone lysine methyltransferase 2): DTC
- GRIN1 (glutamate ionotropic receptor NMDA type subunit 1): inhibitor; ChEMBL
- GRIN2A (glutamate ionotropic receptor NMDA type subunit 2A): inhibitor; ChEMBL
- GRIN2B (glutamate ionotropic receptor NMDA type subunit 2B): inhibitor; ChEMBL
- GRIN2C (glutamate ionotropic receptor NMDA type subunit 2C): inhibitor; ChEMBL
- GRIN2D (glutamate ionotropic receptor NMDA type subunit 2D): inhibitor; ChEMBL
- GRIN3A (glutamate ionotropic receptor NMDA type subunit 3A): inhibitor; ChEMBL
- GRIN3B (glutamate ionotropic receptor NMDA type subunit 3B): inhibitor; ChEMBL
- HRH1 (histamine receptor H1): inhibitor; ChEMBL
- KDM4A (lysine demethylase 4A): DTC
- SCN10A (sodium voltage-gated channel alpha subunit 10): blocker; ChEMBL
- SCN11A (sodium voltage-gated channel alpha subunit 11): blocker; ChEMBL
- SCN1A (sodium voltage-gated channel alpha subunit 1): blocker; ChEMBL
- SCN2A (sodium voltage-gated channel alpha subunit 2): blocker; ChEMBL
- SCN3A (sodium voltage-gated channel alpha subunit 3): blocker; ChEMBL
- SCN4A (sodium voltage-gated channel alpha subunit 4): blocker; ChEMBL
- SCN5A (sodium voltage-gated channel alpha subunit 5): blocker; ChEMBL
- SCN7A (sodium voltage-gated channel alpha subunit 7): blocker; ChEMBL
- SCN8A (sodium voltage-gated channel alpha subunit 8): blocker; ChEMBL
- SCN9A (sodium voltage-gated channel alpha subunit 9): blocker; ChEMBL
- SLC6A2 (solute carrier family 6 member 2): inhibitor; ChEMBL
